Gene list: cardiomyocytes
Species: Homo sapiens
Database: Harmonizome dataset GeneRIF Biological Term Annotations
Set type: biological term
Association: gene-biological term associations from literature-supported statements describing functions of genes
Measurement: association by literature curation

Genes (160):
STAT3 GNL3 CAMTA1 NOX4 PCMT1 HTR4 C3 APLNR STK4 APLN ISL1 IL15 MIR130A DOCK1 ADRB1 NPPA PRKCD ADRB3 PPP1R1A PARP1 KCNJ12 ATP1A3 PTHLH PDE4A RELA
MIR17HG MYOCD NR3C2 CACNA1C KCNJ2 JUN NOX5 PDE2A EGFR SLC9A1 PRKAA2 P2RY6 P2RX1 KCNN4 ESR1 SCN10A BCL2L1 HSF1 GJA1 S100A6 DMD SCN5A ANK2 ABCG2 CYP2J2
MIR204 UBC CTNNB1 RHEBP1 MYH7 BRCA1 LCN2 UCP2 MIR499A PTBP1 CHGA SOD2 TP53 MAFD2 ANXA5 SELENOK PLCB4 PLN SIRT3 KCNK3 RANGRF TGFB1 MIR34A AKR1B1 IGF1
ATP1A1 STC1 CASQ2 MMP2 PPARA NPR1 DFFA NPPB EGLN1 C4B ISG15 CD34 PDE5A CASP3 REN ACTA1 TFPI SLC2A4 LMNA CAMK2D HTRA2 NOS1AP CNR1 MIF RETN
JAK2 CD36 MEIS1 BAG1 GNA12 CAV3 TNFSF12 TNF ATP1A2 PIM1 TWNK MMP13 TNFRSF12A FSTL3 NFE2L2 SLC8A1 CASP1 FGF2 TAFAZZIN NCAM1 HGF MYBPC3 CCN2 PTH1R VEGFA
F2R PRKAA1 HIF1A MIR21 RYR2 ANKRD1 NOS2 FKBP1A INHBA RUNX1 EDN1 NOL3 ADRB2 GHRL ADIPOQ KCNJ4 POSTN PINK1 MIR143 DLG1 SORBS2 ADCYAP1 PLA2G5 XBP1 BAG3
YBX1 TNNI3K THAP5 HCN4 MIR195 IL1RN PRKAG2 XIAP BNIP3 TLX2
